# hemocyte differentiation (GO:0042386)

Organism: Drosophila melanogaster
Source: FlyEnrichr library GO Biological Process GeneRIF Predicted zscore
Set type: genes predicted for the term from their co-expression with genes already linked to it

Genes (9):
Src42A Ge-1 aop Cap-D2 kuz Vang Lam Klp61F Spc105R
